Prostatic Neoplasms
Homo sapiens, miEAA, miRWalk Diseases mature

microRNAs (34):
hsa-let-7a-5p, hsa-miR-101-3p, hsa-miR-106b-5p, hsa-miR-107, hsa-miR-122-5p, hsa-miR-125b-5p, hsa-miR-126-3p, hsa-miR-126-5p, hsa-miR-1296-5p, hsa-miR-138-5p, hsa-miR-141-3p, hsa-miR-143-3p, hsa-miR-145-5p, hsa-miR-146a-5p, hsa-miR-16-5p, hsa-miR-17-3p, hsa-miR-185-5p, hsa-miR-200c-3p, hsa-miR-205-5p, hsa-miR-21-5p, hsa-miR-211-5p, hsa-miR-217-5p, hsa-miR-221-3p, hsa-miR-26a-5p, hsa-miR-29b-3p,
hsa-miR-32-5p, hsa-miR-330-3p, hsa-miR-331-3p, hsa-miR-34a-5p, hsa-miR-377-3p, hsa-miR-449a, hsa-miR-521, hsa-miR-616-3p, hsa-miR-616-5p
